dopamine signaling pathway
Homo sapiens, Rat Genome Database Pathway Ontology annotations

Dopamine signaling plays important roles in processes such as motivation, learning and movement. It also plays several roles in the periphery as a modulator of renal, cardiovascular and endocrine systems. Dopamine signals to a family of at least 5 receptors that are classified into two subfamilies that couple to distinct G proteins to elicit diverse downstream events. Deregulation of the pathway has been implicated in several neuropsychiatric and neurological disorders.

Identifier: PW:0000394
Parent terms: is a neuron-to-neuron signaling pathway via the chemical synapse; is a catecholamine signaling pathway; is a chemical compound signaling pathway
Child terms with annotated genes: dopamine signaling pathway via D1 family of receptors (20); dopamine signaling pathway via D2 family of receptors (17)
Evidence codes: ISO sequence orthology; TAS traceable author statement

Genes annotated directly (23):
- PRKACA (protein kinase cAMP-activated catalytic subunit alpha): TAS PMID:21927600
- PPP2R3A (protein phosphatase 2 regulatory subunit B''alpha): TAS PMID:21927600
- PRKACB (protein kinase cAMP-activated catalytic subunit beta): TAS PMID:21927600
- PRKACG (protein kinase cAMP-activated catalytic subunit gamma): TAS PMID:21927600
- PPP1CB (protein phosphatase 1 catalytic subunit beta): TAS PMID:21927600
- SRC (SRC proto-oncogene, non-receptor tyrosine kinase): ISO PMID:16529858
- CSNK1A1 (casein kinase 1 alpha 1): TAS PMID:21927600
- CDK5 (cyclin dependent kinase 5): TAS PMID:21927600
- PPP2R5D (protein phosphatase 2 regulatory subunit B'delta): TAS PMID:21927600
- PPP1R1B (protein phosphatase 1 regulatory inhibitor subunit 1B): TAS PMID:21303898; TAS PMID:21927600
- DRD1 (dopamine receptor D1): TAS PMID:25671228; ISO PMID:17314300
- PPP1CA (protein phosphatase 1 catalytic subunit alpha): TAS PMID:21927600
- DRD3 (dopamine receptor D3): ISO PMID:16490190
- DRD4 (dopamine receptor D4): ISO PMID:17314300
- PTPN5 (protein tyrosine phosphatase non-receptor type 5): TAS PMID:21303898
- PPP2CA (protein phosphatase 2 catalytic subunit alpha): TAS PMID:21927600
- PPP1CC (protein phosphatase 1 catalytic subunit gamma): TAS PMID:21927600
- PPP3CB (protein phosphatase 3 catalytic subunit beta): TAS PMID:21927600
- PPP2CB (protein phosphatase 2 catalytic subunit beta): TAS PMID:21927600
- DRD5 (dopamine receptor D5): TAS PMID:25671228
- PPP3CC (protein phosphatase 3 catalytic subunit gamma): TAS PMID:21927600
- DRD2 (dopamine receptor D2): TAS PMID:25671228; ISO PMID:12121979; ISO PMID:16490190; 1 more
- PPP3CA (protein phosphatase 3 catalytic subunit alpha): TAS PMID:21927600

Further genes annotated to more specific terms (19):
RGS7BP, GNAO1, GRK3, ARRB2, GNG12, RGS4, GRK5, RGS7, ADCY5, RGS9, GNB1, ARRB1, RGS2, GRK6, ADCY2, GNAS, GNAL, GNAI2, GRK2
